# hypersensitive to protein aggregation induced paralysis

Organism: Caenorhabditis elegans
Source: WormBase phenotype annotations

Animals respond to protein aggregation at a lower concentration of aggregates or in less time compared to control animals.

Genes whose perturbation gives this phenotype (31):
- aip-1 (AN1-type domain-containing protein): (RNAi) WBPaper00031873
- C17H11.6 (RBR-type E3 ubiquitin transferase): (RNAi) WBPaper00033115
- cbp-1 (Protein cbp-1): (RNAi) WBPaper00035483
- chn-1 (E3 ubiquitin-protein ligase CHIP): (RNAi) WBPaper00033115
- cul-1 (Cullin-1): (RNAi) WBPaper00033115
- cul-2 (Cullin-2): (RNAi) WBPaper00033115
- cup-2 (Derlin-1): (RNAi) WBPaper00042360
- der-2 (Derlin-2): (RNAi) WBPaper00042360
- dnj-27 (DnaJ homolog subfamily C member 10;Thioredoxin domain-containing protein): (RNAi) WBPaper00042360
- F56G4.10: (allele) WBPaper00056554
- F56G4.8 (ncRNA): (allele) WBPaper00056554
- fem-1 (Sex-determining protein fem-1): (RNAi) WBPaper00033115
- hrdl-1 (E3 ubiquitin-protein ligase hrd-like protein 1): (RNAi) WBPaper00042360
- hsf-1 (Heat shock transcription factor hsf-1): (RNAi) WBPaper00031873
- hsp-75 (Histidine kinase/HSP90-like ATPase domain-containing protein): (RNAi) WBPaper00042360
- mir-5545 (ncRNA): (RNAi) WBPaper00042360
- ned-8 (Ubiquitin-like protein NEDD8): (RNAi) WBPaper00033115
- png-1 (Peptide-N(4)-(N-acetyl-beta-glucosaminyl)asparagine amidase): (allele) WBPaper00056554
- prmt-5 (Protein arginine N-methyltransferase 5): (RNAi) WBPaper00047053
- rbx-1 (RING-box protein 1): (RNAi) WBPaper00033115
- sel-1 (S5 DRBM domain-containing protein): (RNAi) WBPaper00042360
- skn-1 (BZIP domain-containing protein;Protein skinhead-1): (allele) WBPaper00056554
- skr-1 (Skp1-related protein): (RNAi) WBPaper00033115
- smo-1 (Small ubiquitin-related modifier): (RNAi) WBPaper00033115
- trx-3 (protein-disulfide reductase): (RNAi) WBPaper00042360
- trxr-1 (Thioredoxin reductase 1;thioredoxin-disulfide reductase): (RNAi) WBPaper00042360
- trxr-2 (putative glutathione reductase 2): (allele) WBPaper00040582; (RNAi) WBPaper00040582; (RNAi) WBPaper00042360
- tsp-12 (Tetraspanin-12): (RNAi) WBPaper00033115
- ubq-1 (Ubiquitin-related): (RNAi) WBPaper00033115; (RNAi) WBPaper00050850
- ubr-5 (E3 ubiquitin-protein ligase UBR5): (RNAi) WBPaper00033115
- wdr-5.2 (WD repeat-containing protein wdr-5.2): (RNAi) WBPaper00033115

Identifier: WBPhenotype:0001937
Parent terms: is a protein aggregation induced paralysis
